FOXJ3 (Homo sapiens): relations recorded in MSigDB transcription factor motif sets

FOXJ3 has its expression controlled by AR; ETS2; FOXA1; FOXF2; FOXI1; FOXJ1; MAX; MAZ; MEF2A; MYC; MYCN.